agammaglobulinemia 3
Xenopus laevis, Alliance of Genome Resources disease annotations

An agammaglobulinemia that has material basis in homozygous mutation in the CD79A gene on chromosome 19q13.2.

Identifier: DOID:0081137
Synonyms: Agammaglobulinemia 3, Autosomal Recessive; AGAMMAGLOBULINEMIA, AUTOSOMAL RECESSIVE, DUE TO CD79A DEFECT; AGM3; CD79A-RELATED CONDITION
Parent terms: is a autosomal recessive disease; is a agammaglobulinemia
Evidence codes: IEA electronic annotation

Associated genes (2):
- cd79a.L (CD79a molecule L homeolog): implicated via orthology, IEA based on CD79A (Hsa)
- cd79a.S (CD79a molecule S homeolog): implicated via orthology, IEA based on CD79A (Hsa)
